# PMC7721612 F9

Organism: Homo sapiens
Source: Enrichr library PFOCR Pathways 2023
Set type: genes read from a pathway figure of a published paper
Resource: https://pfocr.wikipathways.org/

Genes (31):
- ABI1 (abl interactor 1)
- BCR (BCR activator of RhoGEF and GTPase)
- CSF2RB (colony stimulating factor 2 receptor subunit beta)
- CSF2RBP1 (CSF2RB pseudogene 1)
- DUSP1 (dual specificity phosphatase 1)
- ELMO1 (engulfment and cell motility 1)
- FOS (Fos proto-oncogene, AP-1 transcription factor subunit)
- FYN (FYN proto-oncogene, Src family tyrosine kinase)
- FZD2 (frizzled class receptor 2)
- HSF1 (heat shock transcription factor 1)
- HSP90AA1 (heat shock protein 90 alpha family class A member 1)
- JUN (Jun proto-oncogene, AP-1 transcription factor subunit)
- LTA (lymphotoxin alpha)
- MAP3K14 (mitogen-activated protein kinase kinase kinase 14)
- MTOR (mechanistic target of rapamycin kinase)
- NCF2 (neutrophil cytosolic factor 2)
- NCK2 (NCK adaptor protein 2)
- NFATC1 (nuclear factor of activated T cells 1)
- NFKBIA (NFKB inhibitor alpha)
- NLK (nemo like kinase)
- PIK3CA (phosphatidylinositol-4,5-bisphosphate 3-kinase catalytic subunit alpha)
- PIK3CB (phosphatidylinositol-4,5-bisphosphate 3-kinase catalytic subunit beta)
- PIK3R3 (phosphoinositide-3-kinase regulatory subunit 3)
- PPP3CA (protein phosphatase 3 catalytic subunit alpha)
- PPP3CC (protein phosphatase 3 catalytic subunit gamma)
- RPTOR (regulatory associated protein of MTOR complex 1)
- SH2D2A (SH2 domain containing 2A)
- SRC (SRC proto-oncogene, non-receptor tyrosine kinase)
- TNF (tumor necrosis factor)
- TRAF2 (TNF receptor associated factor 2)
- WNT11 (Wnt family member 11)

Study: PMC7721612
